# MSC (musculin) (part 2 of 2)

Organism: Homo sapiens
Source: GTRD 20.06
Method: at least one ChIP-seq meta-cluster of the factor in the promoter, -1000 to +100 bp from the transcription start site

Bound genes, continued:
HCG27 HCG9 HCN3 HCP5 HDAC11 HDAC11-AS1 HDAC2 HDAC4 HDAC5 HDAC7 HDDC3 HDLBP HEATR4 HEATR5B HEBP2 HECTD1 HELQ HERC2 HERC5 HERC6 HERPUD1 HES6 HEXA HEXA-AS1 HEXD
HEXIM1 HEXIM2 HGSNAT HIBADH HIC1 HID1 HIF1AN HIGD1A HIKESHIP3 HINT3 HIPK1 HIVEP1 HK1 HK3 HLA-A HLA-B HLA-DMA HLA-E HLA-F HLA-H HLA-V HLX HLX-AS1 HM13 HM13-IT1
HMBS HMG20A HMGA1 HMGB1 HMGB1P36 HMGB2 HMGCR HMGN1 HMGN2 HMGN5 HNF4A-AS1 HNRNPA1 HNRNPA2B1 HNRNPA3P10 HNRNPAB HNRNPC HNRNPD HNRNPF HNRNPH1 HNRNPH2 HNRNPK HNRNPL HNRNPLL HNRNPM HNRNPU
HNRNPUL1 HNRNPUL2 HNRNPUL2-BSCL2 HOMER2 HOMEZ HOOK2 HOXA10-HOXA9 HOXA13 HOXA6 HOXC-AS1 HOXC6 HOXC9 HPCAL1 HPS1 HPS3 HPX HRH2 HROB HS1BP3 hsa-mir-423 HSD11B1-AS1 HSD11B1L HSD17B10 HSD17B11 HSD17B14
HSD17B6 HSDL2 HSF1 HSF2 HSP90AB1 HSP90B1 HSPA14 HSPA1B HSPA2 HSPA2-AS1 HSPA8 HSPA9 HSPB6 HSPB8 HSPBAP1 HSPD1 HSPE1 HSPE1-MOB4 HTATSF1 HTD2 HTT-AS HUS1 HYAL2 HYAL3 HYCC1
HYCC2 HYOU1 IBA57 IBA57-DT ICA1 ICAM1 ID2 ID2-AS1 IDH1 IDH1-AS1 IDH3B IDS IER2 IER5 IFI16 IFI30 IFI35 IFIT3 IFITM2 IFITM3 IFITM4P IFITM9P IFNAR1 IFNGR2 IFRD1
IFRD2 IFT122 IFT27 IFT38 IFT46 IGBP1 IGDCC4 IGF2BP3 IGF2R IGFALS IGFBP3 IGHV3-22 IGHV3-36 IGHV3-52 IGHV3-57 IGLV1-47 IGLV1-51 IGLV3-21 IGLV6-57 IGLV9-49 IGLVV-66 IGSF11-AS1 IGSF9 IKBKB IKBKB-DT
IKBKE IL10RB IL12A IL12B IL16 IL17RD IL18R1 IL1A IL1R2 IL1RAP IL1RN IL20 IL23A IL2RA IL31RA IL34 IL5RA IL6 IL6R IL6ST ILF3 ILF3-DT IMMP1L IMP3 IMP4
IMPDH2 INAFM1 INF2 ING1 ING2 ING2-DT ING3 ING5 INHBA INHBE INKA1 INKA2 INMT INMT-MINDY4 INO80C INPP1 INPP4A INPP4B INPP5D INPP5E INPP5F INPPL1 INSIG2 INTS1 INTS11
INTS12 INTS13 INTS15 INTS3 INTS4 INTS5 INTS7 INTS8 INTS9 IP6K1 IP6K2 IPCEF1 IPO11 IPO13 IPO9 IPO9-AS1 IQCH-AS1 IQCK IQGAP2 IQSEC1 IRAG1-AS1 IRAK1 IRAK3 IRAK4 IRF1
IRF2BP1 IRF3 IRF6 IRF9 IRGM ISCU ISG20 ISG20L2 ISOC2 ISY1 ISY1-RAB43 ITFG1 ITFG2 ITGA1 ITGA3 ITGA5 ITGA7 ITGA9-AS1 ITGAM ITGAX ITGB2 ITGB3BP ITGB4 ITGB7 ITGB8
ITLN2 ITM2B ITPK1 ITPKB-IT1 ITPR1 ITPR2 ITSN2 IWS1 IZUMO4 JADE1 JAG1 JAM2 JAM3 JARID2 JMJD1C JMJD1C-AS1 JMJD6 JOSD1 JOSD2 JUN KANK1 KANK3 KANSL1 KANSL1-AS1 KANSL1L
KANSL2 KANSL3 KANTR KARS1 KAT2B KAT5 KAT6B KAT7 KATNBL1 KAZALD1 KBTBD3 KBTBD4 KBTBD7 KCNAB1 KCNAB2 KCNC3 KCNE1 KCNG2 KCNH4 KCNIP1 KCNIP2 KCNIP2-AS1 KCNJ6 KCNK4-CATSPERZ KCNK6
KCNMA1 KCNMB4 KCNQ2 KCNT1 KCTD10 KCTD14 KCTD15 KCTD17 KCTD18 KCTD6 KDELR1 KDM1B KDM2A KDM3A KDM3B KDM4A KDM4B KDM4C KDM5A KDM6B KDM8 KHDC1 KHDC1-AS1 KHDC4 KHDRBS3
KHK KHNYN KHSRP KIAA0319 KIAA0753 KIAA0825 KIAA0930 KIAA1143 KIF13A KIF14 KIF15 KIF18B KIF19 KIF1A KIF1B KIF20B KIF22 KIF23-AS1 KIF2A KIF2C KIF3C KIFBP KIFC1 KIFC2 KIFC3
KILH KIRREL3 KIZ-AS1 KLC2 KLC4 KLF10 KLF16 KLF6 KLF7 KLHDC4 KLHDC7B-DT KLHDC8B KLHDC9 KLHL13 KLHL22 KLHL3 KLHL9 KLK15 KLRG1 KMO KMT2B KMT2D KMT2E KMT5C KPNA4
KPNB1 KPNB1-DT KPTN KRABD2 KRI1 KRT13 KRT18P7 KRT36 KRTAP12-2 KRTCAP2 KRTCAP3 KRTDAP KXD1 KYAT1 L2HGDH L3MBTL1 LACTB LACTB2-AS1 LACTBL1 LAMB3 LAMC1 LAMP3 LAMTOR1 LAMTOR4 LAMTOR5-AS1
LAPTM5 LARP1 LARP1B LARP7 LARP7P4 LASP1 LBR LCLAT1 LCMT2 LCN2 LCN8 LCP1 LCP2 LDHA LDLRAP1 LEFTY1 LEKR1 LEMD1-AS1 LENG8 LENG8-AS1 LEPR LEPROT LERFS LETM1 LETM2
LETMD1 LGI4 LGR6 LIAS LIG3 LIG4 LILRA5 LILRB3 LIMCH1 LIMK2 LIMS1 LIMS2 LIN54 LINC00158 LINC00161 LINC00229 LINC00272 LINC00310 LINC00365 LINC00426 LINC00454 LINC00467 LINC00492 LINC00574 LINC00620
LINC00635 LINC00636 LINC00661 LINC00664 LINC00680 LINC00682 LINC00692 LINC00870 LINC00877 LINC00886 LINC00910 LINC00933 LINC00937 LINC01003 LINC01010 LINC01098 LINC01104 LINC01149 LINC01191 LINC01258 LINC01270 LINC01285 LINC01322 LINC01347 LINC01366
LINC01376 LINC01399 LINC01426 LINC01431 LINC01435 LINC01465 LINC01504 LINC01506 LINC01524 LINC01562 LINC01569 LINC01600 LINC01605 LINC01641 LINC01738 LINC01779 LINC01816 LINC01844 LINC01864 LINC01885 LINC01886 LINC01890 LINC01960 LINC01962 LINC01970
LINC01981 LINC01985 LINC02010 LINC02029 LINC02052 LINC02168 LINC02193 LINC02199 LINC02236 LINC02261 LINC02265 LINC02275 LINC02285 LINC02352 LINC02366 LINC02377 LINC02380 LINC02446 LINC02453 LINC02458 LINC02518 LINC02522 LINC02532 LINC02613 LINC02693
LINC02714 LINC02716 LINC02733 LINC02749 LINC02762 LINC02764 LINC02800 LINC02882 LINC02944 LINC02958 LINC02980 LINC03033 LINC03048 LINC03143 LINC03146 LINC03223 LIPA LIX1L-AS1 LLPH-DT LMAN2 LMBR1 LMBR1L LMBRD1 LMBRD2 LMF2
LMNB1 LMNB1-DT LMTK1 LMTK2 LNCATV LNCOC1 LNCTAM34A LOC100128059 LOC100128770 LOC100128833 LOC100130357 LOC100288123 LOC100289206 LOC100420642 LOC100421116 LOC100421308 LOC100421622 LOC100422204 LOC100422399 LOC100505942 LOC100506474 LOC100507250 LOC100533670 LOC100652758 LOC100996437
LOC101926907 LOC101927018 LOC101927344 LOC101927708 LOC101927822 LOC101928893 LOC101929130 LOC101929488 LOC101929566 LOC102723324 LOC102724019 LOC102724446 LOC105274304 LOC105371240 LOC105372165 LOC105372295 LOC105372430 LOC105372435 LOC105372480 LOC105374235 LOC105374780 LOC105375743 LOC105375826 LOC105375924 LOC105375971
LOC105376805 LOC105378464 LOC107984948 LOC107985876 LOC107986277 LOC124900175 LOC124900192 LOC124900193 LOC124900217 LOC124900259 LOC124900263 LOC124900275 LOC124900316 LOC124900323 LOC124900339 LOC124900372 LOC124900400 LOC124900430 LOC124900441 LOC124900455 LOC124900792 LOC124901122 LOC124901355 LOC124901405 LOC124901582
LOC124901860 LOC124902280 LOC124902860 LOC124903031 LOC124903372 LOC124903931 LOC124904115 LOC124904116 LOC124904411 LOC124904642 LOC124904769 LOC124904812 LOC124904890 LOC124905134 LOC124909446 LOC401957 LOC729732 LOC730668 LOH12CR2 LONP1 LOXHD1 LOXL1-AS1 LOXL3 LPAR1 LPAR2
LPAR6 LPCAT3 LPCAT4 LPGAT1 LPGAT1-AS1 LPIN3 LPP LPP-AS2 LPXN LRATD2 LRCH1 LRCH4 LRG1 LRIF1 LRIG1 LRIG2 LRIG2-DT LRP1 LRP10 LRP3 LRP4 LRP5 LRRC23 LRRC28 LRRC3-DT
LRRC34 LRRC37A3 LRRC37A5P LRRC37A6P LRRC37B LRRC41 LRRC45 LRRC46 LRRC51 LRRC59 LRRC8A LRRC8C LRRD1 LRRK2 LRSAM1 LSM11 LSM2 LSM8 LSP1 LSS LTA4H LTB4R LTB4R2 LTBP2 LTBP3
LTBR LTF LTN1 LUC7L LUC7L2 LXN LY6G5C LY96 LYL1 LYN LYNX1 LYRM2 LYRM4-AS1 LYRM9 LYSET LYSMD3 LYSMD4 LYZ LYZL6 LZTFL1 LZTR1 LZTS2 M6PR MAD1L1 MAD2L1
MAD2L1BP MADCAM1 MAEA MAF MAF1 MAFA MAFB MAFF MAGIX MAGOH MAGOH-DT MAJIN MAK16 MALAT1 MAMDC2-AS1 MAML2 MAN2A1 MAN2A2 MAN2C1 MANCR MAP1A MAP1LC3A MAP1LC3B MAP2K1 MAP2K3
MAP2K7 MAP3K10 MAP3K11 MAP3K12 MAP3K14 MAP3K6 MAP3K7 MAP3K8 MAP7 MAP7-AS1 MAPDA MAPK13 MAPK14 MAPK1IP1L MAPK3 MAPK6 MAPK6-DT MAPK8IP3 MAPK9 MAPK9-DT MAPKAP1 MAPKAPK3 MAPKBP1 MAPRE2 MARCHF10
MARCHF2 MARCHF3 MARCHF6 MARCHF7 MARCHF9 MARK2 MARK2P14 MAST1 MASTL MATCAP2 MATK MATN1 MATN1-AS1 MATR3 MAZ MBD1 MBD4 MBD6 MBL1P MBOAT7 MBTPS1 MCAM MCAT MCEMP1 MCF2L2
MCFD2 MCM3AP-AS1 MCM4 MCM5 MCM6 MCOLN1 MCTP1 MDC1 MDGA1 MDH2 MDM2 MDM4 MDN1 MDP1 MEAF6 MECP2 MECR MED12 MED12L MED13 MED14 MED17 MED18 MED20 MED23
MED24 MED29 MED4 MED9 MEF2C MEF2C-AS1 MEF2D MEGF10 MEGF8 MEIOB MELTF-AS1 MEPCE MESP2 METAP1 Metazoa_SRP METTL13 METTL16 METTL21A METTL22 METTL25 METTL25B METTL3 METTL9 MFAP3 MFF
MFF-DT MFGE8 MFNG MFSD1 MFSD11 MFSD12 MFSD8 MGAT1 MGAT4B MGAT5B MGME1 MGRN1 MIA2 MIA3 MIAT MIB2 MICA MICALL1 MICALL2 MICB MICOS13 MIDN MIEF1 MIEF2 MIEN1
MIER1 MIF MIF4GD MIF4GD-DT MIIP MIMS1 MINCR MINDY1 MINK1 MIPEPP3 MIR122HG MIR1302-4 MIR132 MIR1322 MIR142HG MIR150 MIR153-1 MIR155HG MIR191 MIR194-2HG MIR2113HG MIR212 MIR223HG MIR30A MIR3138
MIR3169 MIR3190 MIR320A MIR342 MIR3613 MIR3663 MIR3663HG MIR3678 MIR3925 MIR4434 MIR4453HG MIR4470 MIR4479 MIR4482 MIR4491 MIR4512 MIR4530 MIR4531 MIR4665 MIR4672 MIR4678 MIR4727 MIR4734 MIR4757 MIR520A
MIR520B MIR548AO MIR548AQ MIR548BB MIR5582 MIR5683 MIR5695 MIR5696 MIR605 MIR6068 MIR6069 MIR6080 MIR624 MIR638 MIR6722 MIR6769B MIR6781 MIR6815 MIR6892 MIR7155 MIR7845 MIR7850 MIR7974 MIR8052 MIR8059
MIR9-1HG MIRLET7I MIS12 MIS18BP1 MISO1 MISP3 MITD1 MKLN1-AS MKNK2 MKS1 MLANA MLEC MLF2 MLKL MLLT1 MLX MLXIPL MMACHC MMADHC MME MMP11 MMP8 MMS19 MND1 MNDA
MNMIP1 MNT MOB3A MOB3B MOB4 MOG MOK MON1A MON1B MORF4L2 MORN3 MOV10L1 MPHOSPH10P1 MPLKIP MPND MPST MPV17 MPV17L2 MPZ MPZL1 MREG MRFAP1 MRO MRPL10 MRPL11
MRPL17 MRPL2 MRPL20-AS1 MRPL33 MRPL34 MRPL38 MRPL48 MRPL49 MRPL51 MRPL53 MRPL54 MRPL55 MRPS12 MRPS18C MRPS24 MRPS27 MRPS28 MRPS34 MRPS35 MRPS5P4 MRTFA MS4A13 MSH5 MSH5-SAPCD1 MSL1
MSL3 MSMP MSRA MSRB1 MSRB2 MST1 MSX2 MT-TP MTA1 MTA2 MTCH2 MTCO3P12 MTCO3P31 MTDH MTDHP3 MTERF1 MTERF3 MTFR2 MTHFD1L MTHFR MTMR11 MTMR14 MTND3P20 MTND4P16 MTND6P3
MTRES1 MTRF1L MTTP MTX1 MUC1 MUS81 MVB12A MXI1 MXRA7 MYADM MYCBP MYCBP2 MYCL MYDGF MYG1 MYH9 MYH9-DT MYL1 MYL11 MYL12A MYL5 MYL6 MYL6B MYL6B-AS1 MYLIP
MYNN MYO15B MYO16-AS1 MYO18A MYO19 MYO1C MYO1D MYO1F MYO3B-AS1 MYO7A MYO9A MYOM1 MYOM2 MZT2A MZT2B N4BP2L2 NAA15 NAA20 NAA25 NAA50P2 NAA60 NAA80 NAB1 NAB2 NABP2
NADK NAE1 NAGK NAMPT NAMPT-AS1 NANS NAPA NARF NARF-AS2 NARS1 NAT1 NAT9 NAV3 NAXEP1 NBEAL2 NBN NBR2 NCAM1 NCAPD2 NCAPH2 NCBP1 NCBP2 NCBP2AS2 NCBP2L NCBP3
NCEH1 NCF2 NCF4 NCKIPSD NCOA1 NCOA2 NCOA4 NCOA5LP NCOA7 NCR3 NDC80 NDEL1 NDRG1 NDRG2 NDRG4 NDST2 NDUFA11 NDUFA6 NDUFA6-DT NDUFA7 NDUFAB1 NDUFAF3 NDUFAF4 NDUFAF6 NDUFAF8
NDUFB1 NDUFB10 NDUFB11 NDUFB3 NDUFB6 NDUFB7 NDUFB9 NDUFC1 NDUFS1 NDUFS2 NDUFS3 NDUFS6 NDUFV1 NDUFV1-DT NEAT1 NECAB2 NECAB3 NECAP1 NECAP2 NECTIN1 NECTIN2 NEDD4L NEDD8 NEDD8-MDP1 NEDD9
NEGR1-IT1 NEK1 NEK10 NEK2 NEK3 NEK5 NELFA NELFE NEMF NEMP1 NEMP2 NEMP2-DT NEU4 NEURL2 NEURL3 NEURL4 NEUROG2-AS1 NF2 NFASC NFATC1 NFATC3 NFATC4 NFE2 NFE2L2 NFIA
NFIL3 NFKB1 NFKB2 NFKBID NFKBIL1 NFX1 NFYA NGDN NGEF NHEJ1 NHLRC1 NHP2 NIBAN1 NIN NINJ1 NINJ2 NIP7 NIPA2 NIPAL3 NIPBL NIPSNAP2 NIT1 NKAP NKIRAS1 NKIRAS2
NKTR NLK NLN NLRP12 NLRX1 NMB NME1 NME1-NME2 NME2 NMRK1 NMT1 NMUR1 NMUR2 NNMT NOB1 NOC3L NOC4L NOL10 NOL11 NOL12 NOL3 NOL7 NOL9 NOLC1 NOM1
NOP10 NOP14 NOP2 NOP53 NOP56 NOS3 NOTCH4 NPAS1 NPAS2 NPAT NPC1 NPDC1 NPHP3-AS1 NPHP4 NPPA-AS1 NPR1 NQO1-AS1 NQO2 NQO2-AS1 NR1D2 NR1H3 NR1I2 NR2C1 NR2E1 NR2F1-AS1
NR3C1 NR4A1 NR4A3 NRBP1 NRDE2 NRG4 NRN1L NRSN2 NRXN1 NRXN2 NSA2 NSL1 NSMAF NSMCE1 NSMCE1-DT NSMCE2 NSMF NSRP1 NSUN4 NSUN6 NSUN7 NT5C NT5C3A NTAQ1 NTHL1
NTNG2 NTRK3 NUAK2 NUB1 NUBP2 NUBPL NUCB1 NUDC NUDCD3 NUDT17 NUDT2 NUDT22 NUDT3 NUDT5 NUDT8 NUMA1 NUP107 NUP133 NUP153 NUP160 NUP188 NUP205 NUP210L NUP214 NUP35
NUP98 NUSAP1 NUTM1 NVL NXF1 NXPH3 NXT1 NYAP1 OARD1 OAS1 OASL2P OBSL1 OCEL1 OCIAD1 ODAD1 ODAD2 ODAD3 ODF2 ODF2L OGA OGDH OGFOD3 OGFR OGFR-AS1 OMA1
OPA1 OPA3 OPRM1 OR10G8 OR2AQ1P OR52B5P OR56B2 OR5J7P OR5K2 OR6B3 OR8D1 ORAI1 ORC5 ORMDL2 OS9 OSBP OSBPL8 OSBPL9 OSER1 OSER1-DT OSGEP OSGEPL1 OSGEPL1-AS1 OSGIN1 OSM
OSMR OSTM1 OTOA OTOP2 OTOR OTUB1 OTUD3 OTUD4 OTUD6B-AS1 OTULINL OVCA2 OXA1L-DT OXSR1 OXTR P2RX4 P2RX5 P2RY2 P2RY8 P3H1 P3H2 P3H2-AS1 P4HA1 P4HB PA2G4 PABPC1
PABPC4 PABPN1 PACS2 PADI2 PAF1 PAFAH1B1 PAFAH2 PAICS PAIP2 PAIP2B PAK1 PAK1IP1 PALM PALM3 PAN2 PANK1 PAQR4 PARAIL PARK7 PARL PARP1 PARP12 PARP14 PARP2 PARP3
PARP6 PASK PATZ1 PAWRP1 PAX3 PAXBP1 PBLD PBX1 PBX4 PCBD2 PCBP1-AS1 PCBP2 PCBP4 PCCA PCCB PCDH1 PCDH7 PCDHB4 PCDHGA11 PCED1B-AS1 PCGF5 PCID2 PCM1 PCNA PCNP
PCNT PCNX1 PCNX3 PCOLCE PCOLCE-AS1 PCSK7 PCYT1A PDAP1 PDCD1 PDE11A PDE2A PDE2A-AS1 PDE4A PDE4D PDE4D-AS1 PDE5A PDE7B-AS1 PDGFRB PDIA3 PDIA4 PDIA6 PDK2 PDLIM2 PDLIM7 PDPK1
PDRG1 PDS5A PDS5B PDXK PDZD9 PEAK1 PELATON PELO PELO-AS1 PELP1 PELP1-DT PEMT PER1 PER3 PET100 PEX1 PEX10 PEX5 PFDN1 PFDN2 PFKFB2 PFKFB3 PFKFB3-AS1 PFKM PGAM1
PGAM1P1 PGAP2 PGAP4 PGBD2 PGBD4 PGD PGF PGK1 PGLYRP2 PGM3 PGP PGS1 PHAX PHB1 PHB2 PHC3 PHF1 PHF11 PHF12 PHF20L1 PHF24 PHF3 PHF7 PHKA2 PHKB
PHLDB3 PHLPP1 PHOSPHO2 PHRF1 PHTF1 PI4KA PIBF1 PICALM PIDD1 PIEZO1 PIGC PIGF PIGH PIGQ PIGU PIGV PIGW PIGX PIH1D1 PIK3C2B PIK3C3 PIK3CA PIK3R2 PIK3R3 PIK3R5
PIK3R5-DT PILRA PIM1 PIN1 PIN1-DT PINK1 PINX1 PIP4P1 PIP5K1C PIP5KL1 PIPOX PITPNC1 PITPNM1 PITPNM3 PITX3 PJA2 PKMYT1 PKN1 PKN3 PKP4 PLA2G4A PLA2G4D PLA2G6 PLAC9 PLAUR
PLB1 PLCB3 PLCD3 PLD3 PLEC PLEK PLEKHA4 PLEKHA7 PLEKHB2 PLEKHG2 PLEKHG5 PLEKHH1 PLEKHJ1 PLGRKT PLIN2 PLIN5 PLK1 PLK2 PLK3 PLOD3 PLPP6 PLRG1 PLSCR3 PLXDC1 PLXNB3
PLXNC1 PMAIP1 PMF1 PMF1-BGLAP PMFBP1 PMP22 PMPCB PMS2P4 PNCK PNKD PNN PNPLA1 PNPLA2 PNPLA4 PNPLA8 PNRC1 PNRC1-DT POC1A POGZ POLA1 POLA2 POLB POLD1 POLD4 POLDIP3
POLE POLE4 POLG2 POLM POLN POLQ POLR1F POLR2C POLR2D POLR2F POLR2H POLR2J POLR2J3-UPK3BL2 POLR2J4 POLR3B POLR3D POLR3E POLR3K POMK POMT2 PON1 POP7 POPDC1 POPDC1-AS1 POR
POU2F1 POU2F2 PPA2 PPARD PPARG PPAT PPBPP1 PPCDC PPFIA1 PPFIA2 PPFIBP2 PPHLN1 PPIA PPIAP68 PPIAP88 PPIF PPIL4 PPM1B PPM1F PPM1G PPM1H PPM1J PPM1M PPOX PPP1CA
PPP1CB PPP1R11 PPP1R12C PPP1R16A PPP1R1B PPP1R1C PPP1R21 PPP1R3E PPP1R7 PPP2CA PPP2CB PPP2R1A PPP2R5B PPP2R5E PPP3R1 PPP4C PPP4R2 PPP5D1P PPP6C PPP6R2 PPP6R3 PPRC1 PRADX PRC1 PRCC
PRCP PRDM10 PRDM10-DT PRDM11 PRDM15 PRDM5 PRDM8 PRDX3 PRDX5 PRELID3BP5 PREPL PREX1 PREX2 PRICKLE1 PRICKLE3 PRIM1 PRIM2 PRIMPOL PRKAA1 PRKAB1 PRKAB2 PRKACA PRKAG1 PRKAR1A PRKCH
PRKCSH PRKCZ PRKDC PRMT1 PRMT2IP PRMT3 PRMT5 PRMT5-DT PRNT PRO1804 PROK2 PROSER3 PRPF18 PRPF19 PRPF39 PRPF39-DT PRPF4 PRPF40B PRPF6 PRPF8 PRPH PRR11 PRR14 PRR23E PRR3
PRR4 PRR5 PRR5L PRRC2C PRRT2 PRSS27 PRSS51 PRSS56 PRUNE1 PSAP PSAT1 PSD3 PSENEN PSMA1 PSMB3P1 PSMB4 PSMB7 PSMB8 PSMB8-AS1 PSMB9 PSMC3IP PSMC4 PSMC5 PSMD11 PSMD13
PSMD14 PSMD14-DT PSMD3 PSMD5 PSMD6 PSMD7 PSMD8 PSMD9 PSME2 PSME2P2 PSME3 PSME3IP1 PSMF1 PSORS1C1 PSPH PSTK PSTPIP1 PTBP1 PTDSS1 PTGES2 PTGES3L PTGES3L-AARSD1 PTGR1 PTGS1 PTGS2
PTH2R PTK2 PTK2B PTK6 PTK7 PTMA PTP4A1P3 PTPN18 PTPN23 PTPN23-DT PTPN6 PTPRA PTPRE PTPRR PTPRU PTTG1IP PUM2 PURA PUS1 PUS7L PVALB PVRIG PWWP2A PWWP2B PXMP2
PXMP4 PXN PXN-AS1 PXYLP1 PYCARD-AS1 PYCR2 PYGO2 PYM1 QNG1 QRICH1 QTMAN QTRT2 R3HCC1 R3HDM2 R3HDM2-DT RAB10 RAB11B-AS1 RAB11FIP2 RAB11FIP3 RAB13 RAB14 RAB17 RAB18 RAB1A RAB1B
RAB20 RAB26 RAB27A RAB2B RAB31 RAB32 RAB33B RAB33B-AS1 RAB37 RAB3A RAB3D RAB3IL1 RAB40C RAB4B RAB5A RAB5IF RAB7A RAB8A RABAC1 RABGAP1 RABGAP1L RAC3 RACGAP1 RAD17 RAD18
RAD21 RAD21-AS1 RAD23A RAD23B RAD51D RAD52 RAD9A RAET1K RAG1 RAI1 RALB RALBP1 RALGAPA1 RALGAPA2 RALGAPB RALY RAMP2 RANBP1 RAP1B RAP1GAP2 RAP2C RAPGEF1 RAPGEF3 RAPGEF6 RARA
RARS1 RASAL3 RASD1 RASGRP2 RASGRP4 RASL11A RASSF1 RASSF5 RB1 RBBP4 RBBP6 RBBP7 RBFA RBFOX1 RBIS RBM10 RBM15B RBM17 RBM19 RBM22 RBM28 RBM34 RBM39 RBM45 RBM47
RBM48 RBM4B RBM8A RBMS3-AS3 RBPJL RCAN1 RCBTB1 RCC1 RCC2 RCCD1 RCHY1 RCOR1 RCOR3 RCSD1 RDH10 REC8 RECQL5 REG4 REL REL-DT RELT REPS1 RERE RESF1 RETREG2
RETREG3 RETSAT REV1 REX1BD REXO1 REXO2 RFC2 RFESD RFFL RFK RFKP2 RFKP3 RFX1 RFX2 RFX5 RFX5-AS1 RFXANK RFXAP RGL1 RGL2 RGL3 RGS12 RGS2 RGS20 RGS22
RGS9 RGS9BP RHBDD2 RHBDF1 RHEB RHEBL1 RHOA RHOB RHOBTB1 RHOBTB2-AS1 RHOBTB3 RHOC RHOF RHOG RHOQ RHOT2 RHPN1 RHPN1-AS1 RIBC2 RIF1 RILP RIMKLB RINL RIOK2 RIOK3
RIPOR1 RMC1 RMDN3 RMI1 RMND1 RMND5A RMND5B RMP24 RMP64 RMRP RN7SKP152 RN7SKP161 RN7SKP175 RN7SKP277 RN7SL1 RN7SL160P RN7SL293P RN7SL377P RN7SL382P RN7SL401P RN7SL402P RN7SL444P RN7SL45P RN7SL473P RN7SL521P
RN7SL643P RN7SL688P RN7SL698P RN7SL736P RN7SL797P RN7SL826P RNA5SP142 RNA5SP158 RNA5SP242 RNA5SP243 RNA5SP275 RNA5SP283 RNA5SP339 RNA5SP68 RNASEK-C17orf49 RNASET2 RNF114 RNF115 RNF123 RNF126 RNF139 RNF139-DT RNF14 RNF141 RNF144A
RNF146 RNF149 RNF157-AS1 RNF166 RNF167 RNF181 RNF19A RNF19B RNF20 RNF214 RNF215 RNF216P1 RNF220 RNF31 RNF34 RNF39 RNF41 RNF43 RNF44 RNF5 RNF7 RNGTT RNLS RNMT RNPC3-DT
RNPS1 RNU1-47P RNU1-91P RNU12 RNU2-2 RNU2-37P RNU2-45P RNU2-4P RNU4-15P RNU4-59P RNU4ATAC RNU4ATAC2P RNU5A-8P RNU5B-1 RNU5D-1 RNU5E-1 RNU5E-6P RNU6-1 RNU6-1025P RNU6-1035P RNU6-1127P RNU6-1137P RNU6-1150P RNU6-1177P RNU6-125P
RNU6-1309P RNU6-37P RNU6-398P RNU6-413P RNU6-433P RNU6-565P RNU6-592P RNU6-696P RNU6-7 RNU6-715P RNU6-722P RNU6-782P RNU6-883P RNU6-968P RNU6-999P RNU6ATAC24P RNU7-143P RNU7-197P RNU7-73P ROBO1 ROM1 RP2 RPAP3 RPE RPEL1
RPGR RPH3AL RPL10 RPL10A RPL11 RPL11P2 RPL13A RPL13AP20 RPL13AP27 RPL13P5 RPL15 RPL17 RPL17-C18orf32 RPL18P4 RPL19 RPL21P25 RPL23 RPL23A RPL23AP5 RPL23AP79 RPL23AP92 RPL26 RPL26L1 RPL26L1-AS1 RPL27
RPL27A RPL28 RPL3 RPL31P2 RPL31P7 RPL32 RPL32P22 RPL32P3 RPL35A RPL35AP22 RPL36 RPL36A RPL36A-HNRNPH2 RPL38 RPL39L RPL41 RPL5 RPL6P31 RPL7 RPL7L1P8 RPL7P60 RPL8 RPL8P3 RPL9 RPLP0
RPLP0P12 RPLP2 RPLP2P4 RPN1 RPP14 RPP25L RPP38 RPP40 RPRD1B RPS10 RPS10-NUDT3 RPS11 RPS14 RPS15 RPS15AP4 RPS15P2 RPS16 RPS17P10 RPS19 RPS19BP1 RPS2 RPS20 RPS20P28 RPS20P29 RPS21P6
RPS25 RPS27 RPS27L RPS28 RPS29 RPS2P13 RPS2P46 RPS3A RPS3P1 RPS4XP10 RPS6KA1 RPS6KA5 RPSA RPSAP31 RRAGA RRAS RRBP1 RRP1 RRP12 RRP9 RRS1 RRS1-DT RSAD1 RSBN1L RSF1
RSKR RSRP1 RSU1 RTEL1-TNFRSF6B RTF1 RTF2 RTL5 RTN2 RTN4 RTN4RL2 RTRAF RUFY1 RUFY4 RUNDC3B RUSC1 RUVBL1-AS1 RUVBL2 RWDD2A RXRA S100A11 S100A14 S100A2 S100A7A S100A8 SAAL1
SAE1 SAFB SAFB2 SAG SALL2 SAMD10 SAMD4A SAMD4B SAMD8 SAMTOR SAP130 SAP18 SAP30BP SARAF SARM1 SARNP SARS2 SAT1 SAT1-DT SATB1 SAXO5 SBDS SBDSP1 SCAF1 SCAF11
SCAF4 SCAF8 SCAI SCAMP2 SCAMP4 SCAND1 SCAP SCAPER SCARF1 SCARNA12 SCARNA16 SCARNA2 SCD SCDAL SCFD2 SCGB1C1 SCGB1C2 SCIRT SCLT1 SCLY SCN4B SCN5A SCN7A SCO2 SCRIB
SCRN2 SCTR-AS1 SDAD1 SDC1 SDC2 SDCBP2 SDCBP2-AS1 SDE2 SDF2 SDHAF3 SDHB SDHC SDK1 SDK2 SEC14L1 SEC22A SEC22C SEC24A SEC24B SEC24B-AS1 SEC31A SEC62 SEC63 SECISBP2 SECTM1
SELENOI SELENOK SELENOM SELENOT SELL SEMA3B SEMA3F SEMA4B SEMA4D SEMA6B SENP1 SENP2 SENP3 SEPSECS SEPTIN5 SEPTIN7P13 SEPTIN9 SERAC1 SERP1 SERPINA1 SERPINA3 SERPINB2 SERPINB8 SERPING1 SERTAD1
SERTAD2 SERTAD3 SESN2 SESN3 SETD3 SETD5 SETD6 SETDB2 SETX SEZ6 SF1 SF3A1 SF3A2 SF3A3 SF3B5 SF3B6 SFI1 SFMBT2 SFR1 SFTPA1 SFXN4 SFXN5 SGCA SGF29 SGK1
SGO1 SGO2 SGPL1 SGSM2 SGTA SH2B2 SH2B3 SH2D3C SH2D6 SH3BP1 SH3BP2 SH3BP5 SH3BP5L SH3GL1 SH3GLB1 SH3GLB2 SH3RF1 SH3RF2 SH3TC1 SHARPIN SHC1 SHF SHMT1 SHOC1 SHOC2
SHPRH SIAH1 SIAH2 SIGLEC10 SIGLEC14 SIGLEC15 SIGLEC5 SIK2 SIL1 SIN3A SIPA1L1 SIPA1L3 SIRAL2 SIRPD SIRT1 SIRT3 SIRT4 SIRT5 SKA2 SKAP2 SKIC2 SKIL SKP2 SLA SLA2
SLC11A1 SLC12A4 SLC12A5 SLC12A5-AS1 SLC12A6 SLC12A8 SLC12A9 SLC12A9-AS1 SLC13A5 SLC14A2 SLC15A3 SLC16A13 SLC16A3 SLC16A5 SLC16A8 SLC16A9 SLC18B1 SLC19A2 SLC1A6 SLC22A12 SLC22A16 SLC22A4 SLC23A3 SLC25A1 SLC25A11
SLC25A13 SLC25A21 SLC25A22 SLC25A24 SLC25A25 SLC25A28 SLC25A30 SLC25A32 SLC25A37 SLC25A44 SLC25A45 SLC25A5 SLC25A5-AS1 SLC25A51 SLC25A6 SLC26A6 SLC26A8 SLC27A2 SLC27A3 SLC27A5 SLC29A2 SLC2A1 SLC2A4 SLC2A9 SLC30A4
SLC30A5 SLC33A1 SLC33A2 SLC34A1 SLC35A4 SLC35B2 SLC35E1 SLC35E4 SLC36A1 SLC36A4 SLC37A3 SLC37A4 SLC38A10 SLC38A12 SLC38A2 SLC38A3 SLC38A4-AS1 SLC39A1 SLC39A11 SLC39A13 SLC39A8 SLC3A2 SLC43A2 SLC43A3 SLC49A3
SLC49A4 SLC4A3 SLC4A5 SLC4A9 SLC5A4-AS1 SLC5A6 SLC60A1 SLC60A2 SLC60A2-DT SLC61A1 SLC66A3 SLC67A1 SLC67A1-AS SLC6A15 SLC6A4 SLC6A6 SLC6A8 SLC7A4 SLC7A6 SLC7A7 SLC9A1 SLC9A4 SLC9A5 SLC9A7 SLCO3A1
SLCO4C1 SLCO5A1 SLF2 SLU7 SLX4 SMAD4 SMAD6 SMAD7 SMAGP SMARCC2 SMARCD2 SMARCD3 SMC3 SMC4 SMC6 SMCHD1 SMCR8 SMG1P1 SMG6 SMG7 SMG7-AS1 SMG8 SMG9 SMIM12 SMIM13
SMIM14 SMIM14-DT SMIM28 SMIM29 SMIM3 SMIM5 SMPD1 SMPD4 SMPD4BP SMPDL3B SMTN SMTNL2 SMU1 SMYD3 SNAI2 SNAP29 SNAPC1 SNAPC2 SNAPC4 SNAPC5 SNED1 SNHG11 SNHG15 SNHG16 SNHG17
SNHG20 SNHG26 SNHG4 SNORA13 SNORA21 SNORA57 SNORA74C-1 SNORA78 SNORA9 SNORC SNORD115-19 SNORD1C SNORD3J SNORD42B SNORD54 SNORD56 SNORD57 SNORD58B SNORD84 SNRK SNRNP25 SNRNP70 SNRPA1 SNRPC SNRPD1
SNRPD2 SNRPE SNRPG SNX1 SNX10 SNX10-AS1 SNX16 SNX17 SNX18 SNX19 SNX25 SNX27 SNX3 SNX5 SOAT1 SOCS3 SOCS4 SOCS7 SOD2 SORBS2-AS2 SORCS3 SOS1 SOX2-OT SOX6 SP1
SP3 SP6 SP7 SPACA5 SPACA6 SPAG4 SPAG9 SPARC SPART SPART-AS1 SPAST SPATA41 SPATS2 SPDYE4 SPECC1 SPECC1-DT SPEG SPESP1 SPG11 SPG21 SPHK1 SPI1 SPIRE2 SPMIP4 SPNS1
SPOCD1 SPOP SPOPL SPPL2A SPPL3 SPRTN SPRY2 SPRY4 SPRYD4 SPRYD7 SPSB3 SPTBN4 SPTLC1 SQLE SQSTM1 SRA1 SRBD1 SRC SRCAP SRCIN1 SREK1IP1 SRF SRGAP1 SRI SRMS
SRP9 SRRM2 SRRM2-AS1 SRSF10 SRSF2 SRSF4 SRSF9 SRXN1 SS18L2 SSH1 SSH3 SSNA1 SSPN-AS1 SSR1 SSU72 SSU72-AS1 ST20 ST20-MTHFS ST3GAL1 ST3GAL4 ST3GAL5 ST6GAL1 ST6GALNAC6-1 ST7L ST8SIA2
ST8SIA4 STAB1 STAG1 STAG1-DT STAG2 STAG3L3 STAG3L4 STAG3L5P STAM2 STAP2 STARD10 STARD3 STARD3NL STARD7 STAT1 STAT3 STAT4-AS1 STAT6 STAU2 STEAP2 STEAP2-AS1 STIL STIM1 STIP1 STK10
STK11IP STK16 STK17A STK38L STK4 STK4-DT STK40 STMP1 STOM STOML1 STPG1 STRA6 STRADA STRIP1 STRN4 STT3A STT3A-AS1 STT3B STX10 STX11 STX16 STX16-NPEPL1 STX1B STX3 STX4
STX5 STX5-DT STX6 STXBP3 STXBP6 STYK1 STYX SUCO SUDS3 SUFU SUGCT SUGP2 SUGT1P2 SULF2 SULT1A1 SUN5 SUOX SUPT6H SUV39H1 SV2A SVIL SVIP SWSAP1 SYCE2 SYCE3
SYCP2 SYMPK SYN1 SYN3 SYNE1 SYNE2 SYNGAP1 SYNGR2 SYNGR4 SYNJ2 SYNPO SYNPR SYP SYS1 SYS1-DBNDD2 SYT9 SYTL2 SZRD1 TAB1 TAB3 TACC3 TADA2B TAF1 TAF10 TAF11
TAF12 TAF13 TAF15 TAF1C TAF1D TAF4 TAF6L TAF7 TAF9 TAFA2 TAGLN2 TANK TAOK1 TAP1 TAP2 TAPBPL TAPT1 TARBP2 TAS1R1 TATDN2 TATDN3 TAX1BP3 TBC1D1 TBC1D10A TBC1D10B
TBC1D14 TBC1D15 TBC1D16 TBC1D17 TBC1D25 TBC1D2B TBC1D31 TBC1D9 TBC1D9B TBCC TBCCD1 TBCD TBL1XR1 TBL3 TBX6 TC2N TCAIM TCAM1P TCEA2 TCEANC TCERG1 TCF25 TCF7L1-IT1 TCN1 TCTA
TCTN3 TDG TDP2 TDRD7 TECPR2 TECR TECTA TEDC1 TEKT3 TEN1-CDK3 TENT4A TENT4B TENT5A TENT5C-DT TEPSIN TERF1 TESMIN TET2 TET3 TEX261 TEX264 TEX38 TEX41 TEX48 TEX53
TEX54 TF TFAM TFB1M TFE3 TFEB TFIP11 TFR2 TG TGFA TGFB1 TGFB3 TGFBI TGIF1 THADA THAP11 THAP5 THAP6 THAP7 THAP9-AS1 THBS3 THBS3-AS1 THBS4-AS1 THEM6 THRAP3
THUMPD3-AS1 TIGAR TIGD2 TIGD3 TIGD5 TIGD6 TIGIT TIMCC TIMM10 TIMM21 TIMM29 TIMM44 TIMM8A TINAGL1 TINF2 TIPARP TIPE2 TIPE3 TIPIN TIPRL TJP3 TK1 TK2 TLCD1 TLDC2
TLE1 TLE3 TLE4 TLK1 TLR1 TLR10 TLR5 TLR6 TLR8 TM2D2 TM2D3 TM6SF2 TM7SF2 TM7SF3 TM9SF1 TM9SF4 TMBIM4 TMBIM6 TMC4 TMC5 TMC6 TMC8 TMCC2 TMCO6 TMED1
TMED10 TMEFF1 TMEM106C TMEM11 TMEM11-DT TMEM114 TMEM120B TMEM121 TMEM134 TMEM140 TMEM143 TMEM14B TMEM150A TMEM156 TMEM161A TMEM167B TMEM170A TMEM175 TMEM176A TMEM176B TMEM179B TMEM184B-AS1 TMEM184C TMEM185B TMEM192
TMEM198B TMEM201 TMEM205 TMEM208 TMEM222 TMEM230 TMEM232 TMEM248 TMEM254 TMEM255B TMEM258 TMEM260 TMEM272 TMEM30A-DT TMEM41B TMEM50B TMEM52 TMEM62 TMEM63B TMEM65 TMEM67 TMEM70 TMEM74B TMEM82 TMEM91
TMEM92 TMEM94 TMEM97 TMOD3 TMPO TMPO-AS1 TMPPE TMT1B TMTC1 TMX4 TNF TNFAIP3 TNFAIP8 TNFRSF10A TNFRSF10A-DT TNFRSF10C TNFRSF14 TNFRSF8 TNIP1 TNK1 TNK2 TNNI2 TNNT1 TNNT3 TNPO3
TNRC18 TNRC6B TNRC6C-AS1 TNS1 TNS2 TNS2-AS1 TOM1 TOM1L2 TOMM20 TOMM22 TOMM40L TOMM6 TOMM7 TONSL TOP1 TOP3A TOR1AIP1 TOR2A TOR3A TOX TOX-DT TOX2 TOX4 TP53 TP53BP1
TP53BP2 TP53I11 TP53I13 TP53I3 TP63 TPCN1 TPD52L2 TPGS1 TPI1 TPI1P2 TPM1 TPM2 TPM3P9 TPM4 TPMT TPP1 TPRA1 TPRG1 TPT1 TRA2B TRABD2B TRADD TRAF2 TRAF6 TRAJ39
TRAM1 TRAM2-AS1 TRAPPC12 TRAPPC14 TRAPPC2L TRAPPC3 TRAPPC4 TRAPPC5 TRAPPC6A TRAV8-2 TRAV8-6 TRBV20-1 TRBV20OR9-2 TRBV8-1 TREM1 TREML4 TREX1 TREX2 TRGV2 TRGV4 TRGV7 TRGV9 TRIB1 TRIB3 TRIM13
TRIM14 TRIM25 TRIM36 TRIM38 TRIM39 TRIM40 TRIM46 TRIM52 TRIM59 TRIM59-IFT80 TRIM69 TRIM71 TRIM8 TRIP10 TRIP12 TRMO TRMT10A TRMT112 TRMT44 TRMT61A TRNAU1AP TRNT1 TRPC3 TRPC4AP TRPM2
TRPT1 TSACC TSC2 TSC22D2 TSC22D3 TSC22D4 TSEN34 TSFM TSHR TSLIG1 TSLIG3C TSNAX TSNAX-DISC1 TSNAX-DT TSPAN11 TSPAN31 TSPAN32 TSPAN4 TSPEAR-AS1 TSPOAP1 TSPOAP1-AS1 TSPYL1 TSR1 TSSC4 TSSK3
TST TSTD2 TTC13 TTC21B TTC24 TTC28 TTC31 TTC39A TTC41P TTC5 TTC9C TTI1 TTK TTL TTLL12 TTLL13 TTLL4 TTLL6 TTN TTPAL TTYH1 TTYH2 TUB TUBA1A TUBA1B
TUBA1C TUBA4A TUBB TUBB8 TUBB8P1 TUBB8P6 TUBG1 TUBGCP6 TUSC2 TUT4 TVP23A TWF2 TWSG1 TWSG1-DT TXLNG TXNDC12 TXNDC16 TXNIP TXNL4A TXNL4B TXNRD1 TYK2 TYMP TYSND1 TYW1
TYW2 U2AF1L4 U2AF2 U4 U47924.2 U62317.1 UAP1 UBA1 UBA6-DT UBAC1 UBAC2 UBAC2-AS1 UBASH3B UBC UBE2B UBE2D1 UBE2E3 UBE2H UBE2J1 UBE2L6 UBE2O UBE2Q1 UBE2Q2P1 UBE2S UBE2V1
UBE2V1P4 UBE3B UBE3D UBE4A UBE4B UBFD1 UBL7 UBN1 UBOX5-AS1 UBR7 UBTF UBTFL6 UBXN2B UBXN6 UBXN8 UCA1 UCHL3 UCK1 UGGT1 UGP2 UIMC1 ULK3 UNC119 UNC13D UNC45A
UNK UPF1 UPF3A UQCC2 UQCC4 UQCC6 UQCRBP2 UQCRC1 UQCRH UQCRQ UROD UROS USB1 USF1 USF2 USH1G USHBP1 USO1 USP11 USP2 USP2-AS1 USP20 USP22 USP3 USP3-AS1
USP30 USP32 USP33 USP36 USP39 USP4 USP41P USP42 USP46 USP47 USP54 USP7 USP8 USPL1 UTP15 UTP23 UTP25 UTP3 UTP4 UTP6 UVRAG VARS1 VASP VAT1 VAV1
VBP1 VCP VCPIP1 VDAC2 VDAC2P4 VDR VEGFA VEGFB VEZF1 VGLL4 VILL VIM VIM-AS1 VIRMA VIRMA-DT VKORC1 VMA22 VMAC VMP1 VN1R70P VNN3P VPS13C VPS13D VPS18 VPS26A
VPS26C VPS33A VPS36 VPS37A VPS37B VPS41 VPS50 VPS51 VPS8 VPS9D1 VRK3 VSIG10 VSIR VSTM2A VTA1 VTCN1 VWA7 WAC WASL-DT WBP2 WDFY3 WDFY4 WDHD1 WDPCP WDR1
WDR11-DT WDR18 WDR19 WDR26 WDR38 WDR41 WDR48 WDR59 WDR5B WDR5B-DT WDR6 WDR64 WDR7-OT1 WDR70 WDR73 WDR74 WDR82 WDR83 WDR83OS WDR90 WDR91 WDTC1 WEE1 WFDC11 WFDC3
WHR1 WHRN WIPF2 WIPI1 WIZ WNK1 WNT1 WNT2B WNT7B WRAP53 WSB1 XAB2 XKR8 XKR9 XPC XPO1 XPO5 XPO7 XPR1 XRCC1 XRCC2 XRCC5 XXYLT1 XYLB YARS1
YDJC YIPF1 YIPF2 YIPF6 YJU2 YJU2B YKT6 YME1L1 YOD1 YPEL5 YTHDF2 YWHAE YWHAG YWHAH YWHAQ YWHAZ Y_RNA Z82244.2 Z93241.1 Z97653.1 Z99572.1 Z99774.1 ZBED11 ZBED8 ZBTB11-AS1
ZBTB18 ZBTB20 ZBTB3 ZBTB33 ZBTB34 ZBTB35 ZBTB37 ZBTB38 ZBTB4 ZBTB45 ZBTB48 ZBTB7B ZC3H10 ZC3H12A ZC3H14 ZC3H15 ZC3H18 ZC3H3 ZC3H6 ZC3HAV1 ZCCHC4 ZCCHC9 ZCRB1 ZCWPW1 ZDHHC1
ZDHHC12 ZDHHC18 ZDHHC19 ZDHHC23 ZDHHC24 ZDHHC3 ZDHHC5 ZEB1 ZEB1-AS1 ZEB2 ZEB2-AS1 ZER1 ZFAND4 ZFAND5 ZFP36 ZFP36L1 ZFP62 ZFP91 ZFPL1 ZFPM2 ZFR ZFTA ZFYVE16 ZFYVE28 ZG16B
ZGRF1 ZHX1 ZHX1-C8orf76 ZKSCAN5 ZKSCAN7 ZMIZ1 ZMYM2 ZMYM5 ZMYND15 ZNF101 ZNF133 ZNF140 ZNF182 ZNF185 ZNF20 ZNF200 ZNF207 ZNF212 ZNF213 ZNF213-AS1 ZNF219 ZNF232-AS1 ZNF236 ZNF24 ZNF25
ZNF25-DT ZNF250 ZNF251 ZNF252P ZNF254 ZNF263 ZNF266 ZNF268 ZNF274 ZNF276 ZNF280D ZNF282 ZNF284 ZNF292 ZNF3 ZNF318 ZNF319 ZNF322 ZNF324 ZNF329 ZNF335 ZNF33A ZNF341 ZNF341-AS1 ZNF343
ZNF346 ZNF354A ZNF383 ZNF384 ZNF385A ZNF397 ZNF398 ZNF414 ZNF423 ZNF425 ZNF43 ZNF438 ZNF445 ZNF460 ZNF460-AS1 ZNF462 ZNF473 ZNF474-AS1 ZNF475 ZNF487 ZNF488 ZNF490 ZNF491 ZNF511 ZNF511-PRAP1
ZNF512 ZNF516-AS1 ZNF518A ZNF524 ZNF526 ZNF534 ZNF554 ZNF555 ZNF559 ZNF559-ZNF177 ZNF564 ZNF574 ZNF580 ZNF581 ZNF582 ZNF582-DT ZNF587B ZNF592 ZNF593 ZNF608 ZNF611 ZNF616 ZNF623 ZNF627 ZNF638
ZNF639 ZNF652-AS1 ZNF654 ZNF665 ZNF672 ZNF674 ZNF687 ZNF689 ZNF692 ZNF692-DT ZNF700 ZNF701 ZNF702P ZNF705A ZNF710-AS1 ZNF713 ZNF740 ZNF747 ZNF761 ZNF763 ZNF765 ZNF766 ZNF767P ZNF775 ZNF778
ZNF778-DT ZNF780A ZNF782 ZNF783 ZNF784 ZNF785 ZNF786 ZNF787 ZNF789 ZNF791 ZNF808 ZNF814 ZNF821 ZNF839 ZNF843 ZNF852 ZNF862 ZNF892 ZNHIT1 ZNHIT2 ZNRF1 ZP2 ZPBP ZRANB2 ZRANB2-DT
ZSCAN10 ZSCAN21 ZSCAN29 ZSCAN31 ZSCAN9 ZSWIM4 ZSWIM6 ZSWIM8 ZYX ZZZ3
